Organism: Homo sapiens
Source: miEAA, miRPathDB GO Biological process mature

microRNAs (1):
- hsa-miR-6822-3p

microRNA set: tRNA 3'-end processing
